Organism: Homo sapiens
Source: miEAA, GO Annotations indirect mature

microRNAs (12):
hsa-miR-192-5p hsa-miR-218-5p hsa-miR-10a-5p hsa-miR-3661 hsa-miR-615-3p hsa-miR-182-5p hsa-miR-500b-3p hsa-miR-3908 hsa-miR-631 hsa-miR-124-3p hsa-miR-3620-3p hsa-let-7a-5p

microRNA set: calcium activated phosphatidylcholine scrambling (GO:0061590)
